# CTBP1 (C-terminal binding protein 1) (part 2 of 3)

Organism: Homo sapiens
Source: GTRD 20.06
Method: at least one ChIP-seq meta-cluster of the factor in the promoter, -1000 to +100 bp from the transcription start site

Bound genes, continued:
ENSG00000254140, ENSG00000254233, ENSG00000254275, ENSG00000254308, ENSG00000254363, ENSG00000254367, ENSG00000254536, ENSG00000254610, ENSG00000254635, ENSG00000254678, ENSG00000254699, ENSG00000254732, ENSG00000254779, ENSG00000254854, ENSG00000254892, ENSG00000254929, ENSG00000254973, ENSG00000255104, ENSG00000255136, ENSG00000255236, ENSG00000255254, ENSG00000255427, ENSG00000255432, ENSG00000255508, ENSG00000255568,
ENSG00000255583, ENSG00000255606, ENSG00000255835, ENSG00000255872, ENSG00000256028, ENSG00000256030, ENSG00000256044, ENSG00000256128, ENSG00000256206, ENSG00000256377, ENSG00000256464, ENSG00000256500, ENSG00000256632, ENSG00000256725, ENSG00000256825, ENSG00000256904, ENSG00000256950, ENSG00000256966, ENSG00000257155, ENSG00000257221, ENSG00000257252, ENSG00000257433, ENSG00000257488, ENSG00000257489, ENSG00000257800,
ENSG00000257808, ENSG00000257839, ENSG00000257847, ENSG00000257953, ENSG00000258017, ENSG00000258186, ENSG00000258285, ENSG00000258446, ENSG00000258539, ENSG00000258566, ENSG00000258620, ENSG00000258633, ENSG00000258658, ENSG00000258665, ENSG00000258677, ENSG00000258690, ENSG00000258741, ENSG00000258924, ENSG00000258957, ENSG00000258982, ENSG00000259060, ENSG00000259066, ENSG00000259078, ENSG00000259155, ENSG00000259242,
ENSG00000259285, ENSG00000259319, ENSG00000259349, ENSG00000259404, ENSG00000259424, ENSG00000259425, ENSG00000259441, ENSG00000259467, ENSG00000259522, ENSG00000259562, ENSG00000259579, ENSG00000259641, ENSG00000259685, ENSG00000259692, ENSG00000259709, ENSG00000259753, ENSG00000259755, ENSG00000259784, ENSG00000259786, ENSG00000259788, ENSG00000259856, ENSG00000259867, ENSG00000259943, ENSG00000260000, ENSG00000260007,
ENSG00000260081, ENSG00000260170, ENSG00000260213, ENSG00000260233, ENSG00000260239, ENSG00000260249, ENSG00000260281, ENSG00000260338, ENSG00000260342, ENSG00000260404, ENSG00000260411, ENSG00000260420, ENSG00000260430, ENSG00000260443, ENSG00000260498, ENSG00000260519, ENSG00000260565, ENSG00000260608, ENSG00000260641, ENSG00000260669, ENSG00000260714, ENSG00000260729, ENSG00000260742, ENSG00000260778, ENSG00000260874,
ENSG00000260899, ENSG00000260923, ENSG00000260924, ENSG00000260927, ENSG00000260976, ENSG00000260990, ENSG00000261029, ENSG00000261067, ENSG00000261071, ENSG00000261147, ENSG00000261202, ENSG00000261348, ENSG00000261439, ENSG00000261471, ENSG00000261485, ENSG00000261514, ENSG00000261717, ENSG00000261759, ENSG00000261886, ENSG00000262001, ENSG00000262099, ENSG00000262302, ENSG00000262583, ENSG00000262587, ENSG00000262633,
ENSG00000262660, ENSG00000262879, ENSG00000263212, ENSG00000263293, ENSG00000263370, ENSG00000263453, ENSG00000263884, ENSG00000263917, ENSG00000264057, ENSG00000264093, ENSG00000264538, ENSG00000264545, ENSG00000264589, ENSG00000264772, ENSG00000265453, ENSG00000265574, ENSG00000265888, ENSG00000266149, ENSG00000266441, ENSG00000266527, ENSG00000266913, ENSG00000267001, ENSG00000267059, ENSG00000267140, ENSG00000267148,
ENSG00000267261, ENSG00000267265, ENSG00000267278, ENSG00000267280, ENSG00000267322, ENSG00000267335, ENSG00000267395, ENSG00000267416, ENSG00000267452, ENSG00000267475, ENSG00000267699, ENSG00000267737, ENSG00000267750, ENSG00000267751, ENSG00000267905, ENSG00000267952, ENSG00000267986, ENSG00000268107, ENSG00000268267, ENSG00000268400, ENSG00000268643, ENSG00000268784, ENSG00000268790, ENSG00000268858, ENSG00000269139,
ENSG00000269516, ENSG00000269580, ENSG00000269590, ENSG00000269711, ENSG00000269961, ENSG00000270249, ENSG00000270252, ENSG00000270299, ENSG00000270330, ENSG00000270344, ENSG00000270412, ENSG00000270419, ENSG00000270607, ENSG00000271040, ENSG00000271099, ENSG00000271119, ENSG00000271335, ENSG00000271361, ENSG00000271380, ENSG00000271414, ENSG00000271443, ENSG00000271500, ENSG00000271680, ENSG00000271711, ENSG00000271741,
ENSG00000271855, ENSG00000271857, ENSG00000271888, ENSG00000271938, ENSG00000271980, ENSG00000272081, ENSG00000272086, ENSG00000272162, ENSG00000272172, ENSG00000272195, ENSG00000272205, ENSG00000272273, ENSG00000272277, ENSG00000272438, ENSG00000272459, ENSG00000272523, ENSG00000272524, ENSG00000272556, ENSG00000272562, ENSG00000272617, ENSG00000272645, ENSG00000272657, ENSG00000272663, ENSG00000272677, ENSG00000272692,
ENSG00000272741, ENSG00000272894, ENSG00000272896, ENSG00000272916, ENSG00000272931, ENSG00000272933, ENSG00000272969, ENSG00000272980, ENSG00000272994, ENSG00000273015, ENSG00000273025, ENSG00000273049, ENSG00000273154, ENSG00000273189, ENSG00000273269, ENSG00000273331, ENSG00000273340, ENSG00000273345, ENSG00000273432, ENSG00000273537, ENSG00000273541, ENSG00000273654, ENSG00000273674, ENSG00000273677, ENSG00000273712,
ENSG00000273724, ENSG00000273734, ENSG00000274020, ENSG00000274086, ENSG00000274197, ENSG00000274259, ENSG00000274322, ENSG00000274396, ENSG00000274430, ENSG00000274760, ENSG00000274864, ENSG00000274874, ENSG00000275198, ENSG00000275386, ENSG00000275406, ENSG00000275645, ENSG00000275646, ENSG00000276141, ENSG00000276528, ENSG00000276576, ENSG00000276784, ENSG00000277072, ENSG00000277112, ENSG00000277444, ENSG00000277524,
ENSG00000277602, ENSG00000277694, ENSG00000277782, ENSG00000277830, ENSG00000277922, ENSG00000278013, ENSG00000278778, ENSG00000278822, ENSG00000278952, ENSG00000279005, ENSG00000279029, ENSG00000279140, ENSG00000279227, ENSG00000279257, ENSG00000279362, ENSG00000279378, ENSG00000279407, ENSG00000279430, ENSG00000279602, ENSG00000279613, ENSG00000279689, ENSG00000279692, ENSG00000279708, ENSG00000279744, ENSG00000279753,
ENSG00000279799, ENSG00000279836, ENSG00000279840, ENSG00000279877, ENSG00000279901, ENSG00000280003, ENSG00000280022, ENSG00000280129, ENSG00000280138, ENSG00000280151, ENSG00000280161, ENSG00000280177, ENSG00000280186, ENSG00000280194, ENSG00000280265, ENSG00000280365, ENSG00000280417, ENSG00000280426, ENSG00000280440, ENSG00000280530, ENSG00000280671, ENSG00000280904, ENSG00000281126, ENSG00000281348, ENSG00000281676,
ENSG00000281938, ENSG00000282278, ENSG00000282508, ENSG00000282527, ENSG00000282827, ENSG00000282840, ENSG00000282988, ENSG00000282995, ENSG00000282996, ENSG00000283000, ENSG00000283151, ENSG00000283156, ENSG00000283179, ENSG00000283196, ENSG00000283208, ENSG00000283219, ENSG00000283224, ENSG00000283233, ENSG00000283299, ENSG00000283352, ENSG00000283577, ENSG00000283580, ENSG00000283590, ENSG00000283623, ENTHD1,
ENTPD1-AS1, ENTPD2, ENTPD4, ENTPD5, ENTPD6, ENTPD8, ENTREP1, EOGT, EOLA1, EOLA1-DT, EP300, EP400, EPAS1, EPB41L1, EPB41L4A, EPB41L4B, EPC1, EPC1-AS1, EPC2, EPCAM, EPCIP-AS1, EPHB1, EPHB3, EPHB4, EPHB6,
EPN1, EPN2, EPN3, EPOR, EPPK1, EPRS1, EPS15-AS1, EPS8, EPS8L1, EPS8L2, ERAP1, ERAP2, ERBB2, ERBB3, ERBIN, ERCC1, ERCC5, ERCC6L, ERF, ERG28, ERH, ERI1, ERLIN2, ERLN, ERLNC1,
ERMARD, ERMN, ERMP1, ERN1, ERP27, ERRFI1, ERVH48-1, ERVK3-1, ERVW-1, ESAM, ESAM-AS1, ESD, ESF1, ESR1, ESR2, ESRP2, ESRRA, ESRRB, ESYT1, ESYT2, ESYT3, ETNK2, ETS2, ETV2, ETV3,
ETV5, ETV6, EVI5L, EVL, EXD2, EXD3, EXOC1, EXOC1L, EXOC2, EXOC3L1, EXOC3L2, EXOC3L4, EXOC7, EXOC8, EXOG, EXOSC10, EXOSC3, EXOSC4, EXOSC6, EXTL3, EXTL3-AS1, EYA1, EYA3, EZH1, EZH2,
EZR, EZR-AS1, F11-AS1, F11R, F2R, F2RL2, F7, F8, FA2H, FAAP100, FAAP20, FABP3, FABP5P3, FABP5P5, FADS3, FAHD1, FAHD2B, FAIM, FAIM2, FAM107B, FAM110B, FAM114A2, FAM120A, FAM120AOS, FAM131B,
FAM131B-AS2, FAM133A, FAM133B, FAM13A, FAM149B1, FAM151B, FAM151B-DT, FAM157D, FAM162A, FAM168A, FAM171A2, FAM174B, FAM174C, FAM184A, FAM187A, FAM193A, FAM193B, FAM199X, FAM216A, FAM217B, FAM219A, FAM21EP, FAM220A, FAM221A, FAM222A,
FAM225B, FAM227B, FAM228B, FAM229B, FAM234A, FAM234B, FAM241B, FAM3B, FAM3C, FAM43A, FAM47E, FAM53A, FAM53B, FAM78A, FAM86B3P, FAM86C1P, FAM86C2P, FAM86DP, FAM86GP, FAM86MP, FAM87B, FAN1, FANCA, FANCB, FANCD2,
FANCG, FANCM, FAR1, FAR2P2, FAR2P3, FARP2, FASN, FASTKD3, FASTKD4, FASTKD5, FAT1, FAT3, FAU, FAXC, FAXDC2, FBLN2, FBRS, FBXL12, FBXL13, FBXL17, FBXL18, FBXL19, FBXL3, FBXL5, FBXL9P,
FBXO15, FBXO2, FBXO21, FBXO22, FBXO25, FBXO27, FBXO31, FBXO33, FBXO34, FBXO34-AS1, FBXO36, FBXO38, FBXO4, FBXO42, FBXO45, FBXO6, FBXW2, FBXW7, FBXW8, FCER2, FCF1, FCHO1, FCHO2, FCHSD2, FCMR,
FCRLB, FER1L4, FER1L6-AS1, FERMT2, FERRY3, FEV, FGD3, FGD4, FGD5-AS1, FGD6, FGF12-AS2, FGF14, FGF19, FGF21, FGF22, FGF9, FGFR1, FGFR1OP2, FGFR3, FGFRL1, FGGY, FHDC1, FHIP1A, FHIP1A-DT, FHIP1B,
FHL1P1, FIBCD1, FIBP, FIGNL1, FILIP1L, FIP1L1, FIRRE, FIRRM, FKBP14, FKBP1A, FKBP3, FKBP4, FKBP5, FKBP9, FKRP, FKTN-AS1, FLAD1, FLJ30679, FLJ33534, FLJ38576, FLJ46284, FLNA, FLOT1, FLOT2, FLT3LG,
FLVCR1, FLVCR1-DT, FLVCR2, FLYWCH1, FMC1, FMC1-LUC7L2, FMN1, FMNL2, FMNL3, FMO9P, FMR1, FMR1-AS1, FN3K, FNBP1, FNDC3B, FNDC5, FNIP2, FO704657.1, FOLR1, FOSB, FOSL1, FOSL2, FOXA1, FOXD1, FOXD3-AS1,
FOXJ3, FOXK1, FOXK2, FOXN2, FOXN3, FOXO1, FOXO3, FOXP1, FOXQ1, FOXRED1, FOXRED2, FPGS, FPGT, FPGT-TNNI3K, FPR1, FRA10AC1, FRAT1, FREM2, FRG1, FRG1-DT, FRG1BP, FRMD4B, FRMD6, FRMD6-AS1, FRMPD1,
FRS3, FRY, FSCN1, FSCN2, FSD1, FSD1L, FSIP1, FSTL3, FTX, FUBP1, FUNDC2, FURIN, FUT1, FUT8, FXN, FXR2, FXYD6-AS1, FYN, FYTTD1, FZD1, FZD3, FZD4, FZD4-DT, FZD5, FZD8,
FZR1, G2E3-AS1, G6PC3, G6PD, GAA, GAB1, GAB2, GABARAP, GABARAPL1, GABBR1, GABBR2, GABPB1, GABPB2, GABRQ, GAD1, GADD45A, GADD45G, GALK2, GALNT1, GALNT10, GALNT11, GALNT12, GALNT18, GALNT2, GALNT3,
GALNT4, GALNTL5, GAN, GANAB, GANC, GAPDH, GAPDHP22, GAREM2, GARNL3, GART, GAS1RR, GAS2L3, GAS5, GAS6-DT, GATA2, GATA6, GATA6-AS1, GATAD1, GATAD2A, GATB, GATC, GATD1, GATD1-DT, GBA1, GBX1,
GBX2, GCA, GCAT, GCH1, GCHFR, GCK, GCLC, GCLM, GCN1, GCNT1, GCNT2P1, GCSH, GDAP1, GDF11, GDF15, GDF2, GDI1, GDPD5, GEM, GEMIN2, GEMIN4, GEMIN5, GEMIN6, GEMIN7, GEN1,
GET1, GET3, GET4, GFAP, GFER, GFI1B, GFM1, GFM2, GFOD1, GFPT1, GFRA3, GFUS, GGA1, GGA2, GGA3, GGACT, GGCX, GGH, GGT1, GGT7, GHDC, GHITM, GHR, GHRHR, GID4,
GID8, GIHCG, GIN1, GINM1, GINS1, GIPC1, GIPC2, GIT1, GJC3, GKAP1, GLB1L, GLCE, GLI1, GLI2, GLI3, GLIPR1L1, GLIPR1L2, GLIPR2, GLOD4, GLRX2, GLS, GLTP, GLUD1, GLUD1P2, GLUD1P3,
GLYATL1-AS1, GLYR1, GMCL1, GMDS, GMDS-DT, GMEB2, GMFB, GMIP, GNA11, GNA12, GNA13, GNAI2, GNAL, GNAQ, GNAS, GNAZ, GNB1, GNB1-DT, GNB1L, GNB5, GNG10, GNG12, GNG7, GNGT1, GNL2,
GNL3, GNPNAT1, GNPTG, GNRHR2, GOLGA1, GOLGA3, GOLGA7B, GOLPH3, GOLPH3L, GOLT1A, GOLT1B, GON4L, GORAB, GORAB-AS1, GORASP1, GOSR2, GP1BB, GP6, GPAA1, GPAM, GPAT3, GPAT4, GPATCH3, GPATCH4, GPBP1L1,
GPC1, GPC1-AS1, GPC5, GPC5-AS1, GPCPD1, GPHN, GPHRB, GPI, GPN3, GPNMB, GPR108, GPR137C, GPR146, GPR153, GPR155, GPR156, GPR161, GPR162, GPR180, GPR35, GPR37, GPR37L1, GPR63, GPRIN2, GPS2,
GPSM2, GPX4, GRAMD1C, GRAMD2B, GRAMD4, GRAP2, GRB14, GREB1, GRHL1, GRHL2, GRHL2-DT, GRIFIN, GRIK4, GRINA, GRK2, GRK5, GRK6, GRM4, GRM7, GRN, GRPEL2, GRSF1, GSDMB, GSDMD, GSE1,
GSEC, GSN, GSR, GSTA4, GSTCD, GSTO1, GSTO2, GSTP1, GTF2A1, GTF2A1-AS1, GTF2B, GTF2E1, GTF2E2, GTF2H3, GTF2H4, GTF2IP12, GTF2IRD1, GTF3A, GTF3C2, GTF3C2-AS2, GTF3C3, GTF3C5, GTF3C6, GTPBP2, GTPBP3,
GTPBP4, GTPBP8, GTSF1, GUCD1, GUSB, GUSBP11, GUSBP2, GVQW3, GXYLT1, GYG1, GYG2, GYPA, GYPB, GYPC, GYPE, GYS1, H1-10, H1-3, H1-9P, H2AC20, H2AC7, H2AC8, H2AX, H2AZ2, H2AZ2-DT,
H2BC18, H2BC21, H2BC26, H2BC6, H2BC8, H3-3A, H3-3B, H3C9P, H3P42, H4C1, H4C16, H4C3, H4C4, H4C5, H4C8, H6PD, HABP4, HACD3, HACE1, HACL2, HADHA, HADHB, HAGH, HAGHL, HAGLR,
HAPLN1, HAPLN2, HARBI1, HAS3, HASPIN, HAUS2, HAUS4, HAUS5, HAUS5-DT, HAUS7, HAX1, HBM, HBP1, HCFC1, HCG15, HCG27, HCG9, HCN3, HCP5, HDAC10, HDAC4, HDAC4-AS1, HDAC5, HDAC6, HDAC7,
HDAC8, HDAC9, HDDC2, HDGF, HDGFL2, HDHD5, HDHD5-AS1, HEATR1, HEATR4, HEATR5A, HEATR5A-DT, HEATR6, HEBP2, HECA, HECTD1, HECTD4, HECW2, HECW2-AS1, HELB, HELQ, HEMGN, HEMK1, HEMK2, HEPH, HERC1,
HERC3, HERC5, HERPUD2, HERPUD2-AS1, HES1, HES4, HES6, HEXA, HEXA-AS1, HEXD, HEXIM1, HEXIM2, HEY1, HEY2, HEY2-AS1, HGD, HGH1, HGS, HIBADH, HIBCH, HIC1, HIF1A, HIF1A-AS3, HIF1AN, HIGD1AP13,
HIKESHI, HINT3, HIP1, HIPK1, HIPK1-AS1, HIRA, HIRIP3, HIVEP3, HJV, HK1, HLA-DMA, HLA-DMB, HLA-F-AS1, HLCS, HLF, HMBOX1, HMBS, HMCN1, HMG20A, HMG20B, HMGA1, HMGB1, HMGB1P7, HMGB2, HMGB3P22,
HMGCL, HMGN1, HMGN2, HMOX2, HMX3, HNF4A-AS1, HNRNPA0, HNRNPA3, HNRNPAB, HNRNPD, HNRNPDL, HNRNPL, HNRNPLL, HNRNPM, HNRNPU, HNRNPUL2, HNRNPUL2-BSCL2, HOMER1, HOMEZ, HOOK2, HOPX, HOTAIRM1, HOXA-AS3, HOXA1, HOXA3,
HOXA4, HOXA5, HOXB5, HOXB6, HOXB9, HOXC10, HOXC4, HOXC5, HOXD8, HPCA, HPCAL1, HPN, HPS1, HPS4, HRH1, HRH2, HRK, HROB, HS1BP3, HS3ST1, HS6ST1, HS6ST2, HSBP1, HSD11B2, HSD17B10,
HSD17B11, HSD17B12, HSD17B14, HSD17B4, HSDL1, HSDL2, HSF2, HSF2BP, HSF4, HSP90AB1, HSPA13, HSPA14, HSPA1A, HSPA1L, HSPA2, HSPA2-AS1, HSPA6, HSPA8, HSPA9, HSPB1, HSPB9, HSPBP1, HSPD1, HSPE1, HSPE1-MOB4,
HSPG2, HTATSF1, HTR5A, HTR7, HTT, HTT-AS, HUNK, HUS1, HYAL2, HYCC1, HYCC2, HYKK, HYMAI, HYOU1, IARS1, IBA57, IBA57-DT, ICA1, ICA1L, ICAM2, ICMT, ICMT-DT, ID1, ID2, ID2-AS1,
IDH1, IDH1-AS1, IDH2, IDH3B, IDH3G, IDI1, IDUA, IER5, IER5L, IFFO2, IFI6, IFITM2, IFITM3, IFNAR1, IFNGR1, IFRD1, IFT25, IFT38, IFT43, IFT46, IFT52, IFT54, IFT56, IFT80, IFTAP,
IGF1R, IGFL2-AS1, IGFL4, IGHEP1, IGHMBP2, IGLV1-47, IGLV1-51, IGLV2-33, IGLV3-22, IGLV3-6, IGLV4-69, IGLV9-49, IGSF11, IGSF3, IGSF9, IGSF9B, IK, IKBIP, IKZF1, IKZF2, IKZF3, IKZF4, IL11, IL12A-AS1, IL13RA1,
IL15RA, IL17D, IL17RA, IL17RD, IL18R1, IL18RAP, IL1R1, IL1RN, IL20, IL20RB, IL23A, IL2RB, IL36RN, IL4I1, IL5, IL5RA, IL6R, IL9R, ILDR2, ILF2, ILF3, ILF3-DT, ILKAP, ILRUN, IMMT,
IMPA1, IMPA2, IMPACT, IMPDH1, IMPDH2, INCA1, ING2, ING2-DT, ING4, ING5, INHA, INKA2, INO80B, INO80B-WBP1, INO80C, INO80E, INPP4B, INPP5A, INPP5B, INPP5D, INPP5F, INPP5K, INSIG1, INSIG1-DT, INSIG2,
INSL6, INTS1, INTS10, INTS12, INTS13, INTS14, INTS15, INTS2, INTS4, INTS5, INTS9, IPMK, IPO11, IPO4, IPO8, IPO9, IPO9-AS1, IPPK, IQANK1, IQCE, IQCH, IQCH-AS1, IQCK, IQGAP2, IQGAP3,
IQSEC1, IQUB, IRF3, IRF6, IRGC, IRGQ, IRX2, IRX3, IRX5, ISG15, ISG20, ISG20L2, ISLR2, ISOC1, ISOC2, IST1, ISY1, ISY1-RAB43, ISYNA1, ITFG2-AS1, ITGA3, ITGA5, ITGA6, ITGAE, ITGAM,
ITGAV, ITGB1, ITGB1-DT, ITGB1BP1, ITGB3BP, ITGB4, ITGB5, ITIH4, ITPK1, ITPR1, ITPR1-DT, ITPRID2, IZUMO4, JADE1, JADE3, JAG1, JAG2, JAK1, JAKMIP1-DT, JAM3, JARID2, JARID2-AS1, JCAD, JDP2, JKAMP,
JMJD1C, JMJD4, JOSD1, JOSD2, JPH1, JPT2, JPX, JRK, JSRP1, JUN, JUNB, JUND, JUP, KANK1, KANK2, KANSL1, KANSL2, KANSL3, KAT14, KAT2A, KAT2B, KAT6A, KAT8, KATNAL1, KATNBL1,
KAZALD1, KAZN, KBTBD2, KBTBD3, KBTBD4, KBTBD6, KBTBD6-DT, KBTBD8, KCMF1, KCNAB1, KCNB1, KCNC3, KCNC4, KCNG3, KCNH1, KCNH2, KCNH4, KCNIP2, KCNJ2, KCNJ2-AS1, KCNJ9, KCNK1, KCNK12, KCNK5, KCNMA1,
KCNN2, KCNQ1OT1, KCNQ2, KCNQ4, KCNS2, KCNS3, KCNT1, KCNV1, KCTD1, KCTD10, KCTD11, KCTD12, KCTD14, KCTD15, KCTD17, KCTD20, KCTD3, KCTD5, KCTD6, KCTD7, KDELR1, KDF1, KDM1A, KDM1B, KDM2B,
KDM3B, KDM4B, KDM4D, KDM5A, KDM5B, KDM7A, KDM7A-DT, KDM8, KDSR, KEAP1, KHDC1, KHDC4, KHDRBS3, KHNYN, KIAA0232, KIAA0319, KIAA0513, KIAA0586, KIAA0753, KIAA0930, KIAA1217, KIAA1586, KIAA1958, KIF14, KIF18A,
KIF1B, KIF1C, KIF21A, KIF21B, KIF22, KIF27, KIF2A, KIF3B, KIFAP3, KIFBP, KIFC1, KIFC2, KIRREL2, KIRREL3, KLC1, KLC4, KLF10, KLF11, KLF13, KLF14, KLF16, KLF2, KLF2-DT, KLF2P2, KLF3,
KLF4, KLF5, KLF6, KLHDC1, KLHDC10, KLHDC2, KLHDC3, KLHDC4, KLHDC8A, KLHDC9, KLHL11, KLHL12, KLHL17, KLHL2, KLHL20, KLHL22, KLHL26, KLHL27, KLHL42, KLHL5, KLHL7, KLK4, KLK6, KLKB1, KMT2A,
KMT2C, KMT2E, KMT5B, KNL1, KNTC1, KPNA1, KPNA2, KPNA3, KPNA6, KPNB1, KPNB1-DT, KRABD3, KRAS, KREMEN1, KRI1, KRR1, KRT18P12, KRT18P46, KRT18P57, KRT5, KRT7, KRT77, KRT8, KRTAP12-1, KRTAP2-4,
KRTAP3-1, KRTAP5-14P, KRTCAP2, KRTCAP3, KRTDAP, KXD1, L2HGDH, L3HYPDH, L3MBTL1, L3MBTL3, LACTB2, LACTB2-AS1, LAD1, LAMA3, LAMB1, LAMP1, LAMTOR1, LAMTOR3, LAMTOR4, LAMTOR5, LAMTOR5-AS1, LANCL2, LAP3, LAPTM4A, LARGE2,
LARP1B, LARP4B, LARP7, LARS2, LAS1L, LATS2, LBHD1, LBX2, LCA5L, LCDR, LCEP1, LCN2, LCN8, LCNL1, LDAH, LDB1, LEAP2, LEF1, LEMD3, LEPR, LEPROT, LEPROTL1, LETM1, LETM2, LFNG,
LGALS1, LGALS3, LGALS8, LGALS8-AS1, LGALSL, LGMN, LGR4, LGR6, LHFPL2, LHFPL4, LHX2, LHX3, LHX4, LIFR, LIG1, LIG4, LIMA1, LIMK2, LIN54, LIN7B, LIN9, LINC00112, LINC00114, LINC00216, LINC00240,
LINC00469, LINC00479, LINC00484, LINC00491, LINC00536, LINC00540, LINC00574, LINC00607, LINC00620, LINC00629, LINC00652, LINC00667, LINC00680, LINC00706, LINC00853, LINC00863, LINC00869, LINC00877, LINC00881, LINC00886, LINC00896, LINC00917, LINC00937, LINC00957, LINC00964,
LINC01003, LINC01010, LINC01089, LINC01116, LINC01124, LINC01128, LINC01132, LINC01145, LINC01168, LINC01215, LINC01227, LINC01229, LINC01260, LINC01264, LINC01270, LINC01271, LINC01275, LINC01285, LINC01291, LINC01293, LINC01336, LINC01339, LINC01347, LINC01409, LINC01426,
LINC01431, LINC01433, LINC01484, LINC01523, LINC01531, LINC01547, LINC01555, LINC01558, LINC01562, LINC01567, LINC01569, LINC01600, LINC01606, LINC01607, LINC01623, LINC01629, LINC01679, LINC01732, LINC01748, LINC01762, LINC01767, LINC01844, LINC01864, LINC01876, LINC01890,
LINC01962, LINC02014, LINC02105, LINC02130, LINC02142, LINC02166, LINC02193, LINC02202, LINC02210, LINC02210-CRHR1, LINC02243, LINC02274, LINC02288, LINC02343, LINC02356, LINC02361, LINC02367, LINC02408, LINC02418, LINC02453, LINC02482, LINC02518, LINC02532, LINC02593, LINC02608,
LINC02611, LINC02615, LINC02620, LINC02652, LINC02683, LINC02747, LINC02757, LINC02762, LINC02777, LINC02846, LINC02889, LINC02901, LINC02950, LINC02982, LINC03008, LINC03011, LINC03013, LINC03021, LINC03023, LINC03065, LINC03100, LINC03140, LINC03143, LINC03146, LINGO1,
LINS1, LIPT2, LIPT2-AS1, LITATS1, LIX1L, LIX1L-AS1, LLGL2, LMAN1L, LMBR1, LMBRD2, LMCD1, LMLN, LMNA, LMNTD2, LMO4, LMTK2, LMX1B, LMX1B-DT, LNC-LBCS, LNCOC1, LNPEP, LNX1, LNX2, LOC100128362, LOC100128770,
LOC100129344, LOC100129554, LOC100130612, LOC100130801, LOC100418723, LOC100419928, LOC100505942, LOC100506405, LOC100506474, LOC100507250, LOC100996660, LOC101926907, LOC101927143, LOC101927344, LOC101927468, LOC101927702, LOC101927708, LOC101927793, LOC101927896, LOC101927993, LOC101928525, LOC101928965, LOC101929270, LOC101929408, LOC101929488,
LOC101929566, LOC102546299, LOC102723413, LOC102723834, LOC102724135, LOC102724159, LOC105369728, LOC105370947, LOC105371062, LOC105371789, LOC105372295, LOC105372480, LOC105372705, LOC105372710, LOC105372988, LOC105373440, LOC105375623, LOC105375635, LOC105376060, LOC105377134, LOC105379109, LOC105379178, LOC107984948, LOC107986951, LOC122526780,
LOC124900193, LOC124900229, LOC124900275, LOC124900297, LOC124900311, LOC124900316, LOC124900322, LOC124900430, LOC124900476, LOC124900637, LOC124902108, LOC124902453, LOC124902769, LOC124902860, LOC124903031, LOC124903670, LOC124903931, LOC124903956, LOC124904039, LOC124904048, LOC124904154, LOC124904411, LOC124904522, LOC124904642, LOC124904695,
LOC124904701, LOC124904795, LOC124904890, LOC124905069, LOC124905119, LOC124906348, LOC127814295, LOC284788, LOC317727, LOC390332, LOC646012, LOC646548, LOC729732, LOC93429, LOC93463, LOH12CR2, LONRF1, LOXL1-AS1, LPCAT1, LPCAT3, LPGAT1, LPGAT1-AS1, LPIN3, LPP, LRAT,
LRATD1, LRATD2, LRFN2, LRFN3, LRIG2, LRIG3, LRIG3-DT, LRP1, LRP10, LRP12, LRP3, LRP4, LRP6, LRPPRC, LRR1, LRRC14, LRRC20, LRRC27, LRRC36, LRRC37A5P, LRRC37A6P, LRRC4, LRRC40, LRRC42, LRRC45,
LRRC49, LRRC51, LRRC57, LRRC58, LRRC59, LRRC7, LRRC71, LRRC75A, LRRC8D, LRRFIP1, LRRFIP2, LRRIQ3, LRRK1, LRSAM1, LRWD1, LSG1, LSM11, LSM12, LSM14A, LSM2, LSM4, LSM5, LSR, LTAP1, LTBP1,
LTBP3, LTBP4, LTBR, LUC7L2, LUCAT1, LUZP1, LY6E, LYAR, LYN, LYNX1, LYRM2, LYSET, LYSMD1, LYSMD2, LYSMD3, LYST, LYZ, LZIC, LZTFL1, LZTS2, MACC1, MACF1, MACIR, MACROD1, MAD1L1,
MAD2L1BP, MADCAM1, MADD, MAEA, MAEL, MAF1, MAFA, MAFB, MAFG, MAFK, MAG, MAGEA12, MAGI1, MAGOH, MAGOH-DT, MAGOHB, MAIP1, MAK16, MAL2, MALAT1, MALL, MAML1, MAML2, MAML3, MAN1A2,
MAN1B1, MAN1B1-DT, MAN2A1, MAN2A2, MANBA, MANBAL, MANEAL, MANF, MANSC1, MAOA, MAP1B, MAP1LC3B, MAP1LC3B2, MAP2K1, MAP2K3, MAP2K4P1, MAP3K1, MAP3K11, MAP3K12, MAP3K13, MAP3K14, MAP3K20, MAP3K3, MAP3K4, MAP3K4-AS1,
MAP3K5, MAP3K6, MAP3K7, MAP3K9, MAP3K9-DT, MAP4, MAP4K3-DT, MAP4K4, MAP4K5, MAP6, MAP7, MAP7-AS1, MAPDA, MAPK1, MAPK10, MAPK12, MAPK13, MAPK14, MAPK1IP1L, MAPK3, MAPK6, MAPK6-DT, MAPK7, MAPK8, MAPK8IP2,
MAPK8IP3, MAPKAP1, MAPKAPK3, MAPKAPK5, MAPKAPK5-AS1, MAPRE3, MAPT, MAPT-IT1, MARCHF10, MARCHF2, MARCHF4, MARCHF5, MARCHF8, MARCHF9, MARK2, MARK4, MARS1, MARVELD1, MARVELD2, MAST1, MAST2, MASTL, MAT2A, MAT2B, MATCAP2,
MAZ, MBD1, MBD2, MBD3, MBD3L1, MBD5, MBD6, MBOAT2, MBOAT7, MBTPS2, MCAM, MCAT, MCC, MCCC2, MCEE, MCF2L2, MCL1, MCM10, MCM3AP, MCM4, MCM6, MCM7, MCM8, MCM9, MCMBP,
MCOLN1, MCTP1, MCU, MCUB, MDH1, MDH2, MDM2, MDM4, MDP1, MDS2, MEA1, MEAF6, MEAK7, MECOM, MECP2, MECR, MED10, MED12L, MED14, MED15, MED18, MED20, MED22, MED23, MED31,
MED4, MED9, MEF2A, MEF2C, MEF2C-AS1, MEGF11, MEIOB, MEIS1, MEIS2, MELK, MELTF-AS1, MEMO1, MEMO1P4, MEN1, MERTK, MESD, MESP1, MET, METAP1, Metazoa_SRP, METRN, METRNL, METTL15, METTL17, METTL18,
METTL25, METTL25B, METTL2A, METTL4, METTL8, METTL9, MEX3A, MEX3B, MEX3D, MFAP3, MFAP4, MFF, MFF-DT, MFGE8, MFN1, MFSD1, MFSD6, MFSD8, MGAT1, MGAT2, MGAT5, MGAT5B, MGLL, MGP, MGRN1,
MGST1, MHENCR, MIA3, MIB1, MICA-AS1, MICAL2, MICAL3, MICALL1, MICB, MICU1, MICU2, MIDEAS, MIDN, MIER1, MILIP, MINCR, MINDY3, MIOS, MIPEP, MIPEPP3, MIPOL1, MIR1205, MIR1208, MIR1245B, MIR1273C,
MIR1284, MIR1302-3, MIR130AHG, MIR1538, MIR155HG, MIR17HG, MIR1915, MIR194-1, MIR194-2HG, MIR203A, MIR205HG, MIR210, MIR210HG, MIR211, MIR212, MIR223HG, MIR3180-4, MIR3180-5, MIR3185, MIR3188, MIR3189, MIR3199-2, MIR345, MIR3621, MIR3646,
MIR3659, MIR3659HG, MIR3663, MIR3681HG, MIR375, MIR378A, MIR3912, MIR3929, MIR3936HG, MIR3945HG, MIR4259, MIR4328, MIR4448, MIR4453HG, MIR4470, MIR4477A, MIR4479, MIR4492, MIR4503, MIR4513, MIR4515, MIR4521, MIR4530, MIR4531, MIR4664,
MIR4674, MIR4690, MIR4710, MIR4727, MIR4729, MIR4736, MIR4754, MIR5091, MIR5093, MIR5188, MIR548AC, MIR548AW, MIR550A2, MIR550B2, MIR563, MIR5684, MIR5705, MIR6068, MIR607, MIR615, MIR623, MIR635, MIR6775, MIR6811, MIR7-3,
MIR7-3HG, MIR7155, MIR8089, MIR9-3HG, MIRLET7I, MIS18A, MIS18BP1, MISFA, MISP3, MITD1, MIX23, MKKS, MKLN1, MKNK1, MKNK2, MKRN1, MKRN2, MLEC, MLH3, MLLT10, MLLT3, MLPH, MLST8, MLX, MLXIPL,
MME, MMP15, MMP16, MMP17, MMRN2, MMUT, MN1, MNAT1, MNMIP1, MNS1, MNT, MNX1, MOAP1, MOB3A, MOB4, MOCS3, MOK, MON2, MORC3, MORN1, MORN2, MORN3, MOSMO, MOSPD2, MOV10,
MOV10L1, MPDU1, MPDZ, MPHOSPH10, MPHOSPH6, MPHOSPH9, MPIG6B, MPLKIP, MPP3, MPPE1, MPRIP, MPV17L2, MPZ, MPZL3, MRAP2, MRAS, MRFAP1, MRGPRG-AS1, MRM2, MRM3, MRNIP, MRNIP-DT, MROH1, MROH6, MROH7,
MROH7-TTC4, MROH8, MRPL1, MRPL12, MRPL13, MRPL16, MRPL17, MRPL2, MRPL20, MRPL20-AS1, MRPL21, MRPL22, MRPL28, MRPL3, MRPL30, MRPL33, MRPL35, MRPL36, MRPL38, MRPL39, MRPL4, MRPL40, MRPL41, MRPL42, MRPL44,
MRPL45, MRPL46, MRPL48, MRPL49, MRPL50, MRPL51, MRPL58, MRPL9, MRPS10, MRPS15, MRPS16, MRPS18B, MRPS18C, MRPS2, MRPS21, MRPS22, MRPS23, MRPS30, MRPS30-DT, MRPS31, MRPS31P5, MRPS34, MRPS35, MRPS5, MRPS6,
MRPS7, MRRF, MRTFA, MRTFB, MRTO4, MS4A3, MSANTD3, MSANTD4, MSH2, MSH5, MSH5-SAPCD1, MSH6, MSL1, MSL2, MSL3, MSRB1, MST1L, MST1R, MT-ND6, MT-TE, MT-TP, MT-TT, MT2A, MTA1, MTAP,
MTBP, MTCL1, MTCL2, MTCO3P12, MTCP1, MTERF1, MTERF4, MTF2, MTG1, MTG2, MTHFD2L, MTHFSD, MTIF2, MTIF3, MTLN, MTMR10, MTMR12, MTMR14, MTMR4, MTMR9, MTOR, MTRES1, MTREX, MTRF1, MTRF1L,
MTRFR, MTRR, MTSS2, MTUS1, MTUS2, MTX2, MTX3, MUC1, MUC12, MUC12-AS1, MUC3A, MUL1, MUS81, MUTYH, MVB12A, MVD, MVK, MXD4, MXI1, MYADM, MYB, MYBL1, MYBPC1, MYC, MYCBP,
MYCBPAP, MYCL, MYH10, MYH14, MYL12-AS1, MYL12A, MYL12B, MYL3, MYL4, MYL5, MYL6B, MYLK, MYNN, MYO18A, MYO18B, MYO3B-AS1, MYO5A, MYO5B, MYPOP, MYRIP, MZT1, MZT2A, MZT2B, N4BP2, N4BP2L2,
N4BP3, NAA20, NAA40, NAA50P2, NAA60, NAAA, NAALADL2, NAB1, NACA4P, NACAD, NACC1, NACC2, NADK2, NAE1, NAGK, NAGPA, NAIF1, NALT1, NAMPT, NAMPT-AS1, NANOS1, NAP1L1, NAP1L4, NAPEPLD, NAPG,
NAPSA, NAT9, NAV2, NBEA, NBEAL2, NBN, NBPF11, NBPF12, NBPF19, NBPF25P, NBPF26, NBPF3, NBPF9, NBR2, NCAM2, NCAPD2, NCAPG2, NCAPH, NCBP2, NCBP2AS2, NCBP3, NCF2, NCF4-AS1, NCKAP1, NCKAP5L,
NCKIPSD, NCLN, NCOA1, NCOA3, NCOA4, NCOA5, NCOA7, NCOR2, NCR3LG1, NDC1, NDC80, NDFIP1, NDOR1, NDP-AS1, NDRG1, NDRG3, NDRG4, NDST1, NDST2, NDST3, NDUFA11, NDUFA12, NDUFA2, NDUFA9, NDUFAB1,
NDUFAF1, NDUFAF4, NDUFAF5, NDUFAF6, NDUFB10, NDUFB3, NDUFB5, NDUFB7, NDUFC2, NDUFC2-KCTD14, NDUFS2, NDUFS3, NDUFS6, NDUFS7, NDUFV1, NDUFV1-DT, NDUFV2-AS1, NDUFV3, NEBL, NECAB2, NECAB3, NECTIN1, NECTIN4, NEDD1, NEDD4,
NEDD4L, NEIL1, NEK5, NEK6, NEK7, NELFA, NELFB, NELFE, NEMF, NEMP2, NEMP2-DT, NEO1, NET1, NEU1, NEURL2, NEURL4, NEUROD4, NF1, NFASC, NFAT5, NFATC2, NFATC3, NFATC4, NFE2L1, NFE2L2,
NFE4, NFIA-AS1, NFIB, NFIC, NFIL3, NFIX, NFKB1, NFKB2, NFKBIA, NFKBIB, NFKBID, NFKBIE, NFKBIL1, NFKBIZ, NFS1, NFX1, NGDN, NGFR, NGLY1, NHEJ1, NHERF1, NHLRC3, NHP2, NHSL1, NIBAN1,
NIBAN2, NIBAN3, NICOL1, NIF3L1, NIFK, NIN, NINJ1, NINL, NIP7, NIPA1, NIPAL3, NIPSNAP1, NIPSNAP2, NIPSNAP3B, NIT1, NKAIN1, NKAIN4, NKAP, NKAPD1, NKAPP1, NKILA, NKIRAS1, NKTR, NLE1, NLK,
NLRC4, NLRC5, NLRP12, NLRP2, NMBR, NMD3, NME1, NME1-NME2, NME2, NME3, NME4, NME6, NME7, NMNAT1, NMRAL1, NMRK1, NMT1, NMT2, NMU, NMUR1, NNMT, NOC2L, NOC2LP1, NOC4L, NOD1,
NOG, NOL10, NOL11, NOL12, NOL3, NOL4L, NOL7, NOL8, NOMO2, NOMO3, NOP10, NOP16, NOP2, NOP53, NOP53-AS1, NOP56, NORAD, NOS1AP, NOSIP, NOTCH1, NOTCH2, NOTCH2NLA, NOTUM, NOVA2, NOX5
